# ZOLEDRONATE

Organism: Homo sapiens
Source: Enrichr library DGIdb Drug Targets 2024
Set type: protein targets of a drug or compound
Resource: https://dgidb.org/

Genes (9):
COL1A1 CYP2C8 FDPS GGPS1 MMP2 PLAU PPCDC TNFRSF11A TNFRSF11B
